Organism: Homo sapiens
Source: Enrichr library BioPlex 2017
Set type: proteins that physically interact with the named protein or belong to its complex
Resource: http://bioplex.hms.harvard.edu/

Genes (10):
CCDC148, CCDC158, DAAM2, DDX31, DNAJB8, HBM, SLC2A6, SNX27, SUSD3, TSGA13

Set: SCGB2A1
